GO term: protein antigen binding
Species: Rattus norvegicus
Database: Gene Ontology annotations
Description: Binding to a protein antigen.
Identifier: GO:1990405
Parent terms: is a antigen binding; is a protein binding
Aspect: molecular function
Evidence codes: IDA direct assay; IPI physical interaction; ISO sequence orthology

Genes annotated directly (5):
- Ep300 (EP300 lysine acetyltransferase): enables, IPI with UniProtKB:P03070 PMID:8985331
- Ep400 (E1A binding protein p400): enables, IPI with UniProtKB:P03070 PMID:8985331
- Hnrnpm (heterogeneous nuclear ribonucleoprotein M): enables, IDA PMID:11406629
- Itga4 (integrin subunit alpha 4): enables, IPI with Cd9 PMID:20124479; IPI with Cd151 PMID:20124479
- Ppp2ca (protein phosphatase 2 catalytic subunit alpha): enables, IPI with UniProtKB:P03081 PMID:8065321

Genes annotated directly: enables, ISO (6):
Plg Klrd1 Klrc2 Sirpa Ppp2r1a Lck

Shown not to apply (1):
- Klrc1 (killer cell lectin like receptor C1): enables, ISO
